Set: Flaccid Muscle Tone
Species: Homo sapiens
Database: Enrichr library DisGeNET
Set type: genes associated with a disease
Resource: https://www.disgenet.org

Genes (11):
- UBE3B (ubiquitin protein ligase E3B)
- LAMP2 (lysosome associated membrane protein 2)
- MECP2 (methyl-CpG binding protein 2)
- PLEC (plectin)
- SIL1 (SIL1 nucleotide exchange factor)
- RRM2B (ribonucleotide reductase regulatory TP53 inducible subunit M2B)
- INPP5K (inositol polyphosphate-5-phosphatase K)
- ABAT (4-aminobutyrate aminotransferase)
- LETM1 (leucine zipper and EF-hand containing transmembrane protein 1)
- KANSL1 (KAT8 regulatory NSL complex subunit 1)
- CHST14 (carbohydrate sulfotransferase 14)
